# metalloexopeptidase activity (GO:0008235)

Organism: Caenorhabditis elegans
Source: WormEnrichr library GO Molecular Function 2018
Set type: genes annotated to a Gene Ontology molecular function

Genes (27):
- suro-1 (Putative carboxypeptidase suro-1)
- Y59C2A.1 (Peptidase M14 domain-containing protein)
- R03G8.4 (pseudo)
- ccpp-6 (Cytosolic carboxypeptidase 6)
- Y67D8C.9 (Aminopeptidase)
- pam-1 (Puromycin-sensitive aminopeptidase)
- T16G12.1 (Putative aminopeptidase-2)
- egl-21 (Carboxypeptidase E)
- ZC434.9 (ShKT domain-containing protein)
- anp-1 (Aminopeptidase)
- Y53F4B.20 (Aminopeptidase)
- F02D8.4 (Peptidase M14 domain-containing protein)
- F49B2.6 (Aminopeptidase)
- Y42A5A.1 (Aminopeptidase)
- gcp-2.1 (Glutamate carboxypeptidase 2 homolog)
- AC3.5 (Aminopeptidase;Aminopeptidase-like protein AC3.5)
- dnpp-1 (Aspartyl aminopeptidase)
- app-1 (Xaa-Pro aminopeptidase app-1)
- cpd-1 (Peptidase M14 domain-containing protein)
- Y18H1A.9 (Zinc carboxypeptidase A 1)
- T06A4.3 (Peptidase M14 domain-containing protein;ShKT domain-containing protein)
- R03G8.6 (Aminopeptidase)
- T12E12.6 (Peptidase_M1 domain-containing protein)
- Y47G6A.19 (Zinc carboxypeptidase A 1)
- cpd-2 (Peptidase M14 domain-containing protein)
- W01A8.6 (Peptidase M14 domain-containing protein)
- T06A4.1 (Peptidase M14 domain-containing protein;Zinc carboxypeptidase A 1)
